microRNA: rno-miR-21
Species: Gallus gallus
Database: miRecords validated targets

Validated targets (1):
- ITGB1 (integrin subunit beta 1): PMID 18258830
